microRNA set: KB-318B8.7
Species: Homo sapiens
Database: miEAA, NPInter mature

microRNAs (1):
hsa-miR-106a-3p
